Gene list: TTF2
Species: Homo sapiens
Database: Enrichr library BioPlex 2017
Set type: proteins that physically interact with the named protein or belong to its complex
Resource: http://bioplex.hms.harvard.edu/

Genes (13):
DKK3, COMMD1, PSMC4, HAVCR2, SKAP1, IL17RA, PEX19, ZNG1A, FAM131B, HDAC7, IQCF1, RAB2B, CETN1
